Pilus tip
Homo sapiens, Enrichr library Jensen COMPARTMENTS

Set type: proteins located in a subcellular compartment
Resource: http://compartments.jensenlab.org/

Genes (17):
C3, CD46, CFB, EFEMP1, GCSAM, GNAS, GP2, NDUFAB1, PAPOLG, PCDH8, RAD51, RPA1, SMOX, TRA-TGC7, TWIST1, UMOD, UPK1A
